Nkx3-2 (NK3 homeobox 2)
Mus musculus, TransmiR v3, ChIP-seq

Level 1: binding at a predicted promoter (1):
- mmu-mir-6236

Level 2: binding at a promoter supported by high-throughput data (1):
- mmu-mir-7081
